Organism: Rattus norvegicus
Source: Gene Ontology annotations
Aspect: molecular function
Evidence codes: IDA direct assay; IEA electronic annotation; ISO sequence orthology

Genes annotated directly (4):
- Brd4 (bromodomain containing 4): enables, ISO
- Il6 (interleukin 6): enables, IDA PMID:30737481
- Mllt3 (MLLT3, super elongation complex subunit): enables, IEA; ISO
- Tnf (tumor necrosis factor): enables, IDA PMID:30737481

GO term: histone H3K9ac reader activity
A histone reader that recognizes a histone H3 acetylated at lysine 9.
Identifier: GO:0140072
Parent terms: is a histone H3 reader activity
